proliferation
Homo sapiens, Harmonizome dataset GeneRIF Biological Term Annotations

Set type: biological term
Association: gene-biological term associations from literature-supported statements describing functions of genes
Measurement: association by literature curation

Genes (3019):
MIR147A, ERBB4, MIR193A, LIF, VTN, C1QA, RAB5A, GLI1, RECK, CDR2, SUFU, ATAD2, TRIM22, SECISBP2L, LPAR3, SHOX, MZF1, NUPR1, MIRLET7G, WNT3, ITGA2, SLC7A11, PIK3CA, CPE, CAMKK2,
JAK3, ROCK2, MIR29C, IFI16, INPP4B, MIR885, TPD52L1, MIR195, GTPBP4, GMNN, SMO, NEO1, NR4A3, GHRL, DUT, ERAS, MYEOV, BACH2, FRS2, PIM3, IL9, TRPM2, VEGFD, STC2, NOX4,
RHOC, MIR424, SHH, BMP7, SDC1, FDPS, NOG, ELANE, F7, DNMT3A, UPF1, ADIPOR1, MIR210, CXCL14, GFAP, NBAT1, FGF17, SPHK2, PAX5, CNMD, BAG3, CDKN2B-AS1, SPARC, MIR497, TRPC7,
HMMR, AMELX, RBM38, FAS, RPRM, PAX2, CERS6, IDH2, PTP4A2, CDC34, SETD6, NEU4, BTK, TACSTD2, MIR96, BDKRB2, GBP1, PDCD1LG2, ATP1B1, MIR181B1, NR4A2, CD226, EIF5A, SDHB, ADORA2A,
BCAT1, CCR7, INPPL1, MIR103A2, MELK, ASAH2, HOXB2, PEA15, MAT2B, MAP2K5, ADM, SQSTM1, PLK1, MIR181A2, HSP90AA1, MAPK8IP3, NFIC, ECRG4, CD74, MUC1, IL18, MARVELD1, MIR1291, HDLBP, PRF1,
CEBPA, ABI3BP, WEE1, F9, PLK3, CHI3L2, DLGAP5, CDH2, TRADD, FASLG, POSTN, ITGA1, P2RY6, ACVR1C, ESRRG, NSUN2, LGALS14, ENPEP, CBX4, APOBEC3H, KIF23, CDC25A, USP28, CCND3, BTC,
POMC, MIR7-2, MIR103B2, PRAME, FBXO32, SCG5, FOXD1, PKD1, DIAPH1, RAP1B, PPRC1, TNFRSF1A, NME1, MAFB, SOS1, AURKC, CXCR6, PPP6C, MET, GGNBP2, E4F1, RCHY1, IL25, FKBP4, RPLP2,
GDF9, RPS6KA6, CKLF, PPARG, NCOR1, MGAT5, EHMT2, CHRM3, RGS16, ANGPTL6, SGK3, LGR4, TP63, STIP1, HDAC3, SUPT7L, WWC1, KNL1, CABYR, SUPT3H, PAX7, MXD3, ELAVL4, EEF1A2, FXYD3,
SFPQ, CNR2, S100A10, NMT1, MTDH, KIT, TIGIT, MIR106B, RNF11, PRDM1, MIR431, FCGR3A, GPR55, MIR214, NRAS, PSEN1, CASP7, TK1, PDIA3, CCND1, BCL10, MIR590, ZNF580, SRSF6, CCDC134,
F2R, MIR15A, MIR199A1, GRP, TBL1XR1, FLT1, ARL11, PLCB2, ARHGAP1, MIR93, P2RY2, PTPRC, EIF4G2, SERPINB10, GABRA2, NR4A1, TCF7L2, CD72, ID2, BIN1, BCL3, MTHFR, SERPINA1, SERPINF1, RARA,
MIR9-1, HMOX1, NPEPPS, B3GAT1, WIF1, CREB3L1, MIR100, SCIN, AZIN1, PCDH10, SSTR1, DVL2, RASSF1, ABL2, RPS2, WWP1, SPATA12, LDLRAP1, KLF6, CHMP1A, HSD11B1, KNDC1, PEX11G, STK26, BRCA2,
SLC35B3, MIR224, TFF2, PRKCB, MEP1B, SHBG, MIR106A, ENTPD2, ROBO1, CDKL5, RAF1, KLF5, CMTM5, MSLN, PTPN2, FGF9, GCK, BRD2, PRSS50, TACC3, HIPK2, SNX1, KHSRP, TERT, PDPN,
SLC7A5, PML, SRSF1, MACROH2A1, CACUL1, MIR129-2, BCL6, CNN1, PPME1, ADRM1, RBMS3, METAP2, SPSB2, KIF22, ACVR2B, HGS, MIR1303, PLAUR, GOLPH3, MIR449A, CLN8, CDH5, NFATC1, BRAF, MIR132,
CACNA1F, PIWIL2, UTF1, PIGR, CCNB1, POU3F2, PROM1, ATP5ME, ARF6, DEFB1, CXCL12, DIABLO, CHFR, MYOCD, CMTM8, SYNCRIP, SDR16C5, PTPN6, SOD3, PLSCR1, VEGFC, TRIO, PRMT1, RIGI, IL33,
CDKN1A, SP1, LDHB, TIMP3, PPARD, BMP4, ESM1, TFAM, LAT2, STAT5B, MIR328, LAMA3, IL15RA, SPRY1, KCNMA1, FOLH1, WNT10B, CCHCR1, IFNG, PA2G4, ANOS1, GCAT, CCN6, DISC1, DNAJB1,
NTN4, INCA1, USP37, CAD, RUNX1, IGF1, RASGRP3, MGMT, SNRK, SELENBP1, TUT4, TNFRSF8, NUCKS1, DUSP6, MAPK6, DOT1L, SFN, ANXA6, ACVR2A, GAST, GDF2, IMP3, SMAD7, HPGD, TXN,
PROS1, AFAP1L2, NPDC1, CCL15, COL10A1, CREB1, PSAP, PRKD2, FGF7, KLF8, ABCE1, SLAMF1, SEMA3A, MIR146B, SMAD2, VDR, STMN1, HPSE2, CCN5, TMBIM6, MYLK, ACE2, FN1, KIN, DCT,
SLC31A1, SLC2A1, VCP, AIF1, SOX4, DYRK1A, SIGMAR1, SERPINB5, COL1A2, SKA2, EIF4EBP1, IL21, GTF2B, AURKA, ATP2B1, VASP, SLC22A3, SRPK2, KDM4D, FGL2, NFATC3, PEBP4, AGR2, SIGLEC5, BMP3,
TFRC, MIR127, CERS4, SPTBN2, GUCY2C, CD82, AGAP2, PHF19, H2AZ1, ZNF256, ECT2, CCL3, PTCH1, VIPR1, KLK6, PVR, PI3, PDPK1, PALS1, LRAT, HNF4A, MIR193B, TNFSF9, BRWD3, SH2D1A,
HOXD10, TYRO3, CDH1, NFE2L2, PPARGC1B, ELK4, GRK2, TFF1, FDCSP, HRH4, MAD1L1, PRL, RNF40, SUMO3, SYK, INPP5D, USP36, DEPDC1B, MIR17, ZBTB16, TNIP1, PAWR, PARP10, TOM1L1, SUN2,
EPS8, POLR1H, ASF1B, HOXD13, ANGPT2, ARF1, CRP, ING4, MEG3, EBI3, SMARCA2, IL3, TMEFF2, ID3, ANPEP, LEP, CX3CL1, FGFR4, IL26, AR, HMGB3, USP17L2, CA9, CRYAB, ANKRD6,
FUT3, CAPRIN1, CYGB, MICB, LYRM1, NCOR2, HCFC1, MLF1, GNRH1, ITGAM, ADRA2A, MC1R, LETMD1, MIR410, DUSP1, SULF1, TNFRSF9, GPR37, CAMK2A, FOSL1, IL7, LGALS1, G3BP1, FRK, MIR148A,
E2F4, SERPINB2, LNX1, RND3, ESR2, TREX2, RETN, AQP1, PARD6A, PEBP1, MMP8, FAM43B, SERPINB4, CYP11A1, GRM3, NFAT5, PODN, TNFRSF4, PPP1CA, GINS2, E2F1, SGK1, IL17RD, SENP1, DEPTOR,
P2RY1, HOXA6, PTOV1, TCF19, ZG16B, COL4A1, NME2, PELP1, NRG1, MIR675, ITGAE, CCR5, PTP4A3, JUP, NLK, GFER, WNT5A, TNFRSF13B, DHX33, OGFR, IPMK, CERS2, CDCA4, ETV7, MIR335,
ADGRE5, CRLF2, ARIH1, NGF, SFRP1, RGN, KCNK3, LARP6, PDGFA, ENTREP3, CCL11, L1CAM, PF4, EFNA1, RADIL, HCK, IL17F, NUP98, TGFBR2, TACR1, HNF1A, PTP4A1, IRS2, PDCD2L, RBL1,
SPINT1, BOP1, AJAP1, THG1L, UCP2, SMARCA4, MIR204, RNF115, TSC22D3, LDHA, CTAG2, CHEK1, DDX39B, SIGLEC1, MMP3, KCNN4, FST, KLK3, MAPK15, PCLAF, AZIN2, PRKG2, NR2E1, IRF1, SESN3,
PRKAA1, FEZF2, MED23, HHAT, ACOT13, DKC1, PINX1, FHL2, GATA4, PAK5, BUB1, SIX1, MIR221, TRAP1, EDNRB, SMAD5, CLEC1B, NRP1, XIAP, MIR153-1, SGTA, EPX, TNFRSF17, BABAM2, AQP8,
RALB, CDK20, TERF2, ACTA2, KLRG1, ECSCR, PGAM2, DLC1, PRG4, TEAD4, MIR124-3, SRCAP, SCGB1A1, SSTR2, VENTX, OLIG1, IL4R, KLF10, NOTCH2, NR1I3, ADCYAP1R1, IRF6, C8orf17, GAS5, MIR103B1,
SMG1, PIK3CB, MIR130A, TWNK, GZMB, USF1, TSPY1, SRF, KDM5B, MIR21, PDGFB, CFLAR, MIRLET7A1, GHSR, HK2, UHRF1, PTPN13, CCNG2, STARD7, MIR125A, MT2A, BMI1, FOXP1, RAPH1, MYCN,
PNPLA6, MIR1-1, EIF3B, PAG1, MIR320A, WNT6, DAB2IP, SOCS1, FYN, ADORA3, LONP1, IRX2, CAMK4, THBS1, XRCC1, KRT2, MIR378A, COPS8, DIRAS3, FOXO3, OTX2, MUC16, TNKS, TSPAN1, HNRNPF,
PDCD4, HNRNPDL, CD59, FBXO11, FERMT2, TXLNG, KLC1, CTBP1, MIR504, IL7R, CAMP, MPL, PFN1, SEL1L, LCN2, EIF4A2, SOST, LAPTM4B, HOXB9, FAM163A, POU4F2, GRHL2, CD209, FRG1, HDGF,
IGF2BP1, PDX1, RPL26, PODXL, DBNL, TPX2, ASF1A, NOP14, GPX2, GAB2, ADCYAP1, RPL36A, HAVCR2, YY1, ARNT, PCNT, DOK1, HLA-G, DESI2, CD24, PARP9, CACNA1H, MIR146A, OXTR, FES,
MATN3, PPARA, AXL, PLG, PRDX3, VTCN1, CCNA2, CHI3L1, PKP1, CCL19, POLD4, CDKN2B, PTBP3, SLC6A4, CD6, BOLA3, IL17RA, ANXA2, CHRM1, LSAMP, ITGA4, DIO3, TLE6, REG3A, TAL1,
SEMA4D, HSPA5, CCN3, TAC1, FGF1, PROX1, CIAPIN1, AEBP1, DDX1, BCR, MMP19, CCR6, CDKN2C, NHERF1, SSBP2, RPA2, ASCL1, ACO1, HOXA11, LYAR, FADD, SEPTIN1, INHBE, GATA1, CDC73,
ETS2, RNASE3, BCL2L2, CD160, MCM3, ZBED6, CD1B, RPS6KA3, CDK11B, MEPE, EGLN3, ABCG2, ITGB1BP1, CTF1, ITGB2, FOXO1, AKT3, GNB1, RARRES1, MIR1-2, FTCD, TNIP2, PDLIM7, NELFB, AIMP1,
PMP22, IKZF1, CD40LG, NRXN3, CRLF1, COL6A1, ARL5A, LMTK3, TSLP, PTN, TPSAB1, HEY2, HDAC7, LGALS3, OTX1, CD5, NOTCH4, EGR1, GDPD2, VSX2, COPS2, PTPRK, AGO2, APP, ABL1,
MIR185, CTH, MIR25, NTSR1, HSPB2, HSPA8, HNRNPC, AKR1B1, EPOR, TCIRG1, DCD, GJB2, LZTS2, CUL1, ALDH3A1, DEFA1, ARID3A, RFX1, MAP3K20, TRPV4, LATS1, ARG1, THEMIS2, SCD, CREBBP,
MYB, OTUD6B, APIP, DDIT4, CIZ1, SUN1, CCL13, MIR142, MIR23B, CDKN2D, IGFBP6, INS, MIR18A, MATK, MALAT1, VHL, HPSE, MIR125B2, PRTN3, PSCA, NUP88, TLR2, PLD2, INHA, CDKL3,
ARRB2, SKIL, DISP1, TSC2, MIR429, TXNDC5, IGFBP4, PTH, RB1, HMGA2, RPS19, CBLL1, MIR202, CLIC4, EMP2, ZFP91, GAS6, PHOX2B, PCNA, CD44, PARP1, ITGB6, MIR200A, APLN, GHRH,
GLRX, DAPK1, TCF7, PTGER4, CTSD, CERK, SORBS2, NEUROD1, MERTK, WNT4, ASB2, MIR608, IL19, PPP1R1B, IL2RG, LOXL4, PTTG1IP, NPY, PGR, HLA-DQA1, PLXNB1, SLC38A1, PIWIL1, FGL1, IL32,
GABARAP, RCAN3, ACKR3, NDN, BDKRB1, EBAG9, DSPP, NELFCD, SMARCA1, SLC2A4, STAT5A, APOA1, ITGB3, PECAM1, SPINK7, KLF11, ETS1, CCN2, KAT2A, ZBTB35, RACGAP1, LYL1, RPSA, LORICRIN, SNRPE,
BSG, SOX11, ALYREF, EGF, NAA10, WNK2, NR3C1, YBX1, OPA1, SIRT1, INSR, YWHAZ, P2RX1, MIR638, WNT11, MIR372, NUDC, ENG, PDCD6, BAALC, CDX2, MIR494, MSX1, IGFBP5, IL23A,
VPS4A, CDC6, CD200, HRK, TP53INP1, CDK9, DNMT3B, CSNK1E, SOCS6, PDE7A, H1-2, CD48, GKN2, CCR1, MIR545, TMEM131L, ARRDC3, TBPL1, JAG2, HBEGF, GRM1, IL20, F2RL1, MIR143, SET,
CADM3, FOXL2, SOX9, RNF138, BMPR2, MIR192, ROS1, CLDN18, HSP90B1, GC, MYH11, PIN1, FOXE3, HCLS1, PER1, CUL4A, RNF14, ACY1, MIR218-1, PARG, CYP17A1, CEACAM1, MLH1, ACTN4, OXT,
KCNK2, EPHB1, CYBB, MAP3K7, ERCC2, CD99, MAP3K12, AQP5, DHCR24, ASPSCR1, SLC16A4, CILK1, TPTE2, STAT1, TNFRSF11A, TRIM17, HRAS, VASH1, IL17RC, CTPS1, DOK2, RRM2B, TMEM209, PRKG1, CTTN,
CPSF4, PPP4R1, AREG, MIR98, SH2D4A, HAX1, COL3A1, DTL, RICTOR, YES1, NOS2, ENO2, ABCB6, CHL1, MIR505, SULT1E1, AKR1B10, FLOT1, FPR1, GPR12, SERPINA12, MED1, STC1, TGIF1, CCL24,
MIR222, FSCN1, NOP53, CEP55, WNT1, LAMB1, CSF1R, MIR4782, ADIPOQ, FGF23, TNFAIP3, API5, MAGEA11, MIR1246, MIR509-3, RABAC1, PTH1R, SOCS3, SPRED3, CDH13, JADE1, RHOB, AMFR, PI4KA, CD34,
CD164, GRM2, DKK1, TRPM7, MACC1, MIR449B, CSTF3, CHGA, MIR10A, MIR196A2, PTPN4, STRA6, LTF, AMH, BNIPL, GLS, WRN, PKM, PTPN12, CALM1, MMP11, IL5, PRKD3, NACC1, CEBPG,
GATA2, ISL1, MMP7, LGALS9, CEMIP, CD28, ANGPTL4, CXCL1, SH3GL1, SDC4, BRMS1, CDKN1B, CACYBP, SUCNR1, RECQL, BRAT1, APC, ANO1, IL17D, TPD52, MIR184, MT3, ZWINT, ADAM33, CST3,
SAT1, MAP3K1, CACNA1G, IVNS1ABP, GTF2H2, SLC7A2, UCN2, CUEDC2, HEMGN, PTHLH, BAX, ZBTB33, SRA1, RGS17, CTSB, SKP1, SEPSECS, DDR2, SLC7A6, SULT2B1, ZAP70, EDN3, DROSHA, DSC2, TRPM8,
EPHB2, HSD3B2, ARIH2, MIR147B, MIR196A1, FSHR, GAPDH, PRKACB, KDR, MME, BDNF, MED19, KNG1, TNFSF4, FOXC2, TGFB1I1, MEP1A, AGO3, PPP2R5E, GSK3A, FIZ1, ERCC6, PURA, TNFSF10, CBX5,
CLCA1, GAB1, RHOA, DUSP4, CXCR1, JAK2, MIR451A, VCAM1, THAP1, CALML3, POU2F3, LOC100506431, DNAJC2, RASEF, MMP14, TMEM8B, HTR2B, PHLPP1, SNCA, GRN, CFL1, MIR7-3, ALOX12, IGF1R, ITGB8,
PIK3CG, REPS2, AAGAB, RPS12, AGER, PLK2, APOB, ING1, NUDT9, FZD3, ATP2A2, MAPK9, KL, RLN1, KCNA5, ADORA2B, EGFL7, BTBD10, AKR1C1, NR0B2, CXXC4, EFEMP1, EPHA4, OLIG2, MIR495,
GADD45G, DUSP21, NES, SRCIN1, EMILIN2, MCL1, KCNK5, MYCBP, BGLAP, ETV1, MFGE8, USP6, STK11, PGF, ARID1A, CYTH2, RAB18, NFATC2, SLC25A5, NPPA, PDZD2, PTPN14, ALDOA, NDUFA13, BLID,
ADGRA2, FGFR2, TSPO, NUMBL, HDAC4, TERC, TACC2, IL2RB, PEX11B, ALOX15, SGO1, IL11, DSG3, AJUBA, CNOT7, HULC, ABI1, NSD2, ATP5F1B, PLCG2, EGLN1, IGFBP1, LGR5, BCL2L12, PPP2R2D,
PABPN1, ACE, MIR1290, COMT, ARHGEF4, BECN1, TYMP, MIR22, CALCB, CIP2A, TRPC6, MIR144, KSR1, MIR181A1, NOD1, MED28, PAEP, FAM162A, PAX6, WNT2, CUX1, PROK2, ATG4B, ANXA10, MEF2A,
PHB2, SERPINB3, DSG2, NEDD1, CTLA4, CXCL16, MIR30C2, ZFPM2, NR5A2, CYP24A1, CDK2AP1, TOB1, ZBTB7A, DSP, THBD, MYBL2, CLDN6, BAMBI, NR5A1, IGF2R, AKAP4, ATRAID, ACP1, IHH, TRPC3,
HGF, CFAP52, PCBP4, MIR367, NOS1, CD83, CNTF, SOX2, KLB, MAP2K2, EZH2, PC, CDK1, CD33, LTK, RUNX3, MYOD1, KDM4B, FIP1L1, BRIP1, PIK3R3, PEX11A, DDAH1, MIR92B, MIR302A,
H3-4, RNF2, SUZ12, PSMD14, IDO1, HOXB4, CXCL5, FOXF2, PON3, PDE2A, LAMTOR3, TCF3, RAB25, EEF1A1, ATM, STAR, LCK, ULK1, RARRES2, UTS2, MIR128-1, PTGFR, KAZALD1, MIR29A, MIR31,
DDX18, CAT, TNFSF12, ELAVL1, MIR301A, EGR3, SYNE2, MCM3AP, NCOA3, HNF1B, CBR3-AS1, MIR26A1, CD163, PROK1, STEAP3, PER3, MIR487B, SLAMF7, APBB2, FZD9, CTNNA1, ZBTB2, WDR77, CNDP2, PIK3R1,
SERPINE1, CD69, LIN28B, GLP1R, SMAD1, PSG1, LYN, HLX, PDE4A, INSIG2, TNC, CXXC1, FRZB, UFL1, IGFBP7, CRHR2, TLR7, ASPM, GATA3, MIR139, RLN2, CLDN3, CD14, STIM2, HDAC1,
C5, VRK1, UXT, CYP1B1, IKBKB, CDKN3, ICOSLG, TKTL1, OGG1, XPO5, HLA-B, EBNA1BP2, TP53, SLC39A6, CASP3, BRCC3, CMAHP, CXCL13, GPI, CCL21, ANGPT1, GREM1, TNFRSF10B, XBP1, B4GALT1,
CCL7, RAPGEF3, CDK8, CTNND1, PTPRZ1, TNFSF13B, GALR2, LTB4R, EMX2, GRM5, CKS1B, MXD1, SOX5, EIF4G1, NR2C2, STIM1, ITGA6, NTRK1, PLAU, PLA2G4A, LIN28A, CAV1, MIR421, RET, MN1,
PPP2R5C, CCN4, RBM5, GSN, EIF2S1, SP3, MIR182, NGFR, ORAI1, SOD2, PTK6, SPRR3, RHOBTB2, ARRB1, XPOT, CLDN1, CD81, GNAI1, VAV1, LEPQTL1, ADAM9, TRIB2, CLIC1, HELZ, TRIM11,
ABCB1, KDM2B, HSPD1, CRK, IGFBP3, TFF3, MIR19A, PPM1D, HOXA7, SDC2, IRAK4, EREG, PDZD4, PTK7, FSTL1, UCHL1, PKD2, MIR125B1, NR1H3, CDK6, GDF5, CYP2J2, RXRG, DAPK3, RERG,
PAPPA, IFITM1, PSAT1, XPO1, EPO, MAP4K1, FUT4, ELL3, RELA, SCN1B, PIAS1, IGFBP2, TRAPPC4, TRIM29, S100A9, EAPP, HLA-A, SOD1, FOXA1, TIMP2, PARK7, ELK1, RDX, GPC5, CDC25B,
HTR2A, TSG101, SLIT2, CXCR4, FOLR1, ITGA8, ATG5, SAMD9, GPC3, TNFRSF21, SREBF1, VIP, PLAG1, BMPR1A, ZFP36, CLU, XRCC4, IGSF8, RAD51, S100A2, MCM2, JUNB, PFKFB3, ACER3, CST6,
TRIM21, MMP9, SKA1, CLOCK, HMGB1, EPHB6, CYP27B1, DOCK1, CCR8, ADRA1D, TSHR, CEBPB, GALR1, KCND1, EFNB3, SALL4, ADA, HIF3A, BCL9, RBPJ, MIRLET7C, MIR874, DUSP11, CXCR3, PCSK6,
PTPN11, NTF4, FGF16, KMT2A, KCNJ11, THRB, APAF1, IL2, MMP28, MIR218-2, MIR17HG, PLEKHG2, TBCC, TMED5, ADRB3, NAA15, HOXB5, PMAIP1, TRPV6, EZR, STIL, AKT1, BCL2L1, ICAM1, DLEU2,
KIR3DL2, PIP4K2A, LSINCT5, ACVR1B, TP53AIP1, RASA1, MTMR2, TSNAX, GRB7, SYNM, TNFRSF6B, GATA6, FABP4, CNOT6L, NUP214, DOCK8, AHR, ASCL2, ATP1A1, PROC, HMGN5, USP16, ODC1, MMP1, SHC1,
NOX5, TERF2IP, PLXNC1, RAP1A, MYOC, AFP, TNFAIP8, NOTCH1, CLTA, RHD, TBXA2R, ITGA5, CYSLTR1, CCL2, MAPK3, ZBED1, LPAR1, NR1H4, ENPP2, MIR200B, ANXA3, TIAM1, ADAMTS1, PRKAR2B, PKHD1,
TPPP, THBS2, ADRA1B, PIK3R2, SEPTIN9, GDF11, KCNMB1, EIF4E, IKBKE, LRP1, IL3RA, CCN1, CTSZ, DKK4, NRARP, YAP1, ERG, PRKDC, C1QBP, PSMD9, MAP1LC3B, SMYD2, FGF8, JAG1, HOXD9,
PARM1, VAT1, REST, PRKCQ, MUC13, CCNA1, CLCA2, EMP1, MIR574, RBM39, KISS1, CALCA, GRPR, MIR133A1, TRIM24, FURIN, TJP3, HLA-DRA, PLXNA1, FGFR3, MKNK1, CLEC4M, S100A14, RTN4, LRIG1,
FBLN5, CCL20, F10, GH1, FOXO4, DRD1, WWOX, MTSS1, TRIM71, MIR370, RASSF2, PSMC3, LAMP1, TMPRSS11D, C1GALT1, FLT3, ITGAX, GPN3, ORAI3, IL1B, EXT2, S100A11, PLCB1, SSTR5, FCER2,
IL22, PLXDC1, BMP2, AURKB, PRKAR1A, IGF2BP3, RCC2, EPCAM, IDH1, TUBA8, TBX3, FABP5, E2F2, FUBP1, FLI1, NNAT, PHLPP2, LAMC2, KCNH2, PRLR, PROCR, USP19, UBE2C, PDE1C, ABCC4,
SCARB1, SIGLEC6, P2RX5, RNF20, HOXA10, PTPRB, ENTPD1, ATR, FLOT2, LEF1, RNF187, MICU1, TWIST1, GBP5, ARG2, MIR19B1, ABCA1, MAPK14, SLC16A1, FUT1, PYGM, IKZF2, PCGEM1, TRAF6, RPL11,
ALOX5, HEY1, E2F7, REL, TNFRSF1B, SLIT3, GSTA4, ERBB2, PRKN, MAP2K1, CDKN2A, P2RX7, MECP2, TMA7, RECQL4, VLDLR, CLEC2A, DIXDC1, VN1R17P, NRF1, MIR509-1, GNGT1, JMJD6, IL16, TCP1,
NDUFAF2, STAT6, SOX7, EPHB4, EP300, FHIT, UCN, GADD45B, RUNX1T1, HTATIP2, TFDP1, WFDC1, POU1F1, MIR10B, BCL11B, HHIP, RSPO2, AGK, TP53COR1, TGFB1, TIMP1, TMEM250, RPL29, REN, LMO2,
CKAP4, ADRB2, RNF31, MIR149, IL1A, CADM1, GRB2, RBCK1, FCRL5, IL13, IL23R, IL10, CENPA, LHX5, USP14, EOLA1, PTPRT, DPY30, FGD5, BIRC7, TAF9, MTOR, SCG2, ADGRG1, ANLN,
NPHP4, NUCLEOLIN, MIR148B, FER, SOX17, ARHGEF7, MIR573, KISS1R, PIK3C2A, USP2, SUMO2, CYLD, CDCA5, RHEB, PRDM2, GLS2, TRA, MSI1, FPR2, ABCF3, TNFAIP6, RASGRP1, H2AX, BRS3, DEAF1,
CCNG1, PDLIM4, RAD9A, PITX2, SGMS1, MYC, HMGCR, BOK, MAPK8, CGB3, NPY1R, RBBP4, ITK, NTN1, MACROD1, EIF3E, WDR5, ZDHHC9, ANKHD1, CSF1, FABP7, RACK1, ITGAL, NDRG2, SST,
BTF3, MT1X, SKP2, NUDCD1, MTRFR, RPL5, ADRA1A, CD4, GNAS, TRPV1, KCNA3, CHRNA5, SNIP1, MAPK1, GRM4, ARHGEF2, SPHK1, FLT4, ANXA1, MAP2K3, HEXIM1, MIR7-1, APOE, RAP1GDS1, VEGFA,
WNT7A, ING2, EDIL3, MAGED4B, VAV3, IL6, BLCAP, TADA3, ALDH1A1, AKT2, MIR433, SCAMP1, CDC25C, ELK3, SPARCL1, SLPI, ITGB4, MSN, PDCD10, NAMPT, PPP1R13L, PLK4, PRSS8, TFPI2, TLR3,
ITGA3, IL6R, MIR137, MCHR1, NDRG4, LTAP1, TRAIP, E2F3, TOPBP1, RPS6, AMOTL2, NECTIN1, SETDB1, PRKCA, BCL2L11, S100A4, CORO1C, CD1C, ERBB3, TPP1, FERMT1, CTSS, COX15, PRKCH, TNF,
PAK1, SCN5A, MAK, MIR126, CDK14, NEWENTRY, NASP, GLI2, USP22, NCAM1, KAT7, MIR509-2, IL24, CD244, NFKBIA, ATP5F1A, NEDD9, HNRNPA2B1, PPP2R1A, IGF2, TYRP1, ITGAV, OLA1, CD276, RAB11A,
RPA4, ALOX15B, TXN2, CSPG4, NODAL, NBN, DMAP1, KLK10, TBCK, CD248, GNL3, MIR124-2, CUL7, MCM7, NOX1, ZNF217, GNAQ, DPP4, PLOD2, DEFA3, CXCL11, DDX53, INHBA, SEPTIN2, MRGBP,
NET1, P2RY12, ESR1, FCRLB, LTA4H, ROMO1, TNIK, MIR625, NTRK2, MIR206, WWTR1, RPS27A, TLR4, OPRM1, SPI1, MIR302B, FOS, PPID, PPP2CA, MMP12, BRINP3, BCL2, SIK2, ENO1, IL17A,
HSF1, RETNLB, TFAP2A, FASN, LEPR, MCRS1, MIR373, KAT5, NKX2-1, GNE, DEK, BIRC3, SNAI2, SNAI1, CDC42, STRN4, PSPH, CIITA, PRCC, S100P, TBX21, TNMD, LPAR2, PDCD1, GKN1,
MGP, FAM107B, REM2, MIR219A1, GNRH2, MIR150, OLR1, SEC14L2, IL9R, MMP2, UNC5B, TNFSF13, RXRA, STAT3, DCN, MSRA, RALA, MIR215, CLCN3, TCF4, S100A7, CXADR, NOTCH3, GJB1, CCND2,
PDGFRA, NPM1, IL2RA, DVL1, RPL15, PRKCE, DLL1, MCM5, IRF4, PDGFD, S100B, NCOA1, ASAH1, FGF3, PTGER2, SLC7A1, SMARCB1, RAB31, LRRK2, DKK3, MIR28, PTPRO, MUC2, KRIT1, SCGB1D2,
THPO, FBXW7, WT1, CD247, WLS, DEFB103A, UQCC3, PTAFR, TSC1, BOLA1, COMMD5, SENP5, DNMT3L, MCHR2, MTA1, PAFAH1B1, CSE1L, TRIM13, ALDH1L1, MIR92A1, RPS6KA1, MCAM, GDF15, KRT5, MAGEC1,
MIR490, TPT1, ADAM12, MIR30A, TP53BP1, MIR569, ID1, PSEN2, MIR27A, BMP6, RBL2, MT-CYB, MIR203A, HOTAIR, CTNNB1, CAMK2G, PIP5K1C, EPAS1, CTBP2, ARHGAP32, ADORA1, COL1A1, CASP9, UCK2, PRKRA,
RSRC2, GAK, NFKB1, NKX3-1, MELTF, KPNA2, MATR3, COPS5, NMT2, XCR1, DRD3, CD38, REG1A, TFE3, ASCC3, BRCA1, NQO1, NEU3, TSN, VCAN, UNC45A, TP73, FLT3LG, DSC3, THBS4,
HOXB13, GHR, LRP6, IL6ST, GREB1, HSD17B1, GADD45GIP1, SEMA3F, TXNRD2, MUC4, GJA4, GRK5, SARNP, MIR330, AIRIM, IRF5, MT1A, WNT9A, ITGB1, RAPGEF1, MTUS1, VSIG4, TGFB3, PRNP, PES1,
FOXM1, IER3IP1, KLRB1, PTPRJ, G6PD, DNMT1, FKBP8, RPS6KB1, PRKCD, SON, LRRC4, S100A8, SIRT6, JUN, PLCG1, MYF5, KRT8, POU6F1, CCNE2, ANG, LHCGR, CARD11, RPS6KB2, PUM2, HOXC13,
ELAVL2, SPP1, F11R, LUM, GNG2, TJP2, MSH2, TCF21, APOH, PADI4, MICA, ETV6, CAMK1, MIR205, ATF5, COL18A1, CXCL10, ST13, MT-CO2, GDNF, NANOGP8, KDM2A, NF1, TRPC1, ILK,
TERF1, FOXA2, SYF2, ATF4, ROCK1, ING5, LRRN1, CBX1, HSPA4, RAC1, RPLP1, IRS1, MIR141, TLE5, WTAP, PBK, PANX1, NANOG, AGPAT2, POLH, TNFSF11, EGFR, TEK, UBE2E3, GADD45A,
DNER, FANCL, HDAC2, CELF1, AMOT, CDK5RAP3, NT5E, MIR154, KCNH1, RNMT, RAB27A, CIRBP, HES1, DDIT3, CLDN2, ANK2, NOMO1, NR0B1, EIF2AK3, GNL3L, ADAM28, MAPK7, PRKAB1, SPRY2, CD40,
CSF3, CNKSR1, WDR26, ANXA4, ICOS, DDX3Y, SLC39A7, LMNA, MTERF1, AIM2, LATS2, SFTPA1, MAGEA2, ADAM17, GRB10, CDKN1C, EIF3A, TPO, RNF7, TASP1, HDAC6, BIRC5, SEMA3E, CSF3R, CD47,
MKI67, SLC36A1, HSPA1A, RNF41, APPL1, WNT3A, MAGI2, MIR1260B, ABCC8, SS18, FAP, DLX4, SOX10, ATF3, CD84, TOP2A, DDX3X, DEGS2, HNRNPK, MST1R, MIR199A2, DDX5, HABP2, FGFRL1, PRRX1,
XRCC2, DCPH1, IL22RA1, CSF2, AGT, ADHFE1, FBRS, GJA1, EIF4A1, FOXE1, SAR1B, POLE, MEN1, CHRM2, TNFSF14, GPR174, SMARCA5, MIR134, MIR138-1, LPCAT1, MIR34A, JAK1, TRIM28, CTNNAL1, IQGAP1,
POU5F1, HSPB1, LAS1L, MAP3K11, HADHA, GSTA1, EGR2, KSR2, DUSP5, MAP3K3, CD200R1, SUV39H1, MYO5B, PSMD10, MIF, MIR338, SERPINA4, LRIG3, CARD10, CMA1, FOXN3, GDE1, DEGS1, HBP1, DDX6,
LOXL2, PCBP2, CKAP2, CSNK2B, F2, KRT14, RIOX2, FKBP5, TUBB4A, WNT7B, PTK2B, CD151, GSK3B, ZEB1, PTGS2, ARL6IP5, MIR196B, ATP6V0C, CCK, PLAC1, GLUL, SP4, FGFBP1, CCL5, MST1,
SPAG9, RAP1GAP, HSPG2, RNF126, TFAP2C, CXCL8, RIPK2, MDM2, TXNRD3, SLC3A2, AGTR2, TLR5, IL4I1, CD8A, BARD1, EPHA2, CD93, MIR101-1, AQP3, TXLNA, SLC45A3, PPARGC1A, IGHG1, DICER1, MIR133B,
AVPR2, PTBP2, AGTR1, TNFRSF14, CEBPD, H1-4, MIR20A, LMO4, DUX4L1, PZP2P, CNR1, KDM4A, SMURF1, MIR383, PSMA7, TRPV2, FGF4, BTG2, OLFML1, TACR2, RALBP1, EDNRA, FIG4, SENP3, CLDN4,
IL4, CEP192, MEOX2, PXDN, SMAD3, SOAT1, FBXL2, EGLN2, MTBP, PARP6, CGA, MIR329-1, KRT17, MAPT, MIR663A, TMPRSS4, KCNQ1, RAD18, TRPC4, CCR9, HYAL1, HSD11B2, CCNE1, MXI1, MYD88,
BTLA, PTPRVP, TGFB2, KRAS, CDC45, ACTB, GRIN2A, PIM2, CR1, PATZ1, MIR511, MFSD12, CNOT8, DPH1, CHUK, LAMB3, NR1H2, TINF2, TCHHL1, KDM1A, RARG, ITPR3, MSX2, MIR124-1, BMPR1B,
SSX1, ZNF267, DACT1, THOC1, KITLG, DCK, DGCR8, TGFBR1, SUMO1, TNFRSF25, MAP3K5, HTN3, E2F6, KCNJ3, CTCF, EP400, MAP3K10, TCL1A, EIF2AK4, CHEK2, GPR161, MIR155, MALT1, SCN2A, TLR9,
FOXP3, GPR158, CKS2, CEP152, RPS6KA5, MFN2, PLAT, FGF10, MDK, SGK2, F12, MIR208A, BTN1A1, NOS3, HOXA1, CHD7, COL4A6, CASR, CHST10, MAP2K4, WFDC2, GNL1, ARFGAP3, VIM, BAP1,
DEFB4A, MIR223, GJB5, MADD, SCG3, MECOM, RCAN1, IFNA1, CYP1A1, MAP2K7, C19orf33, PIAS3, TGFA, LAMTOR5, MYBBP1A, CHKA, IL15, PTK2, ICAM2, HEPACAM, CD9, CCR2, TNFSF15, SIGLEC7, SASH1,
MIR650, FGF2, GLO1, SLC20A1, ELN, LY9, SLC1A5, DISP3, GAS1, ARL2, POLR2E, TNFRSF11B, SATB1, THY1, HOXB7, NUMB, KCTD10, VWF, TNFSF18, HCCAT5, BRD4, PXN, MAFIP, SRC, SACK1B,
CRABP1, HES6, RASAL1, MIR130B, PRSS23, DAXX, OVOL2, CRKL, CENPH, SOX8, DLK1, FGF19, ASH2L, HMGA1, KAT2B, BBC3, LASP1, MEIS1, STEAP2, FBXO5, EYA2, MBP, FBXO7, DLG5, SAAL1,
RPS6KA2, PIM1, ZFX, RARB, MIR103A1, USF2, FGFR1, LOX, CSNK2A1, MAP3K9, DOCK2, PRMT5, BPIFA1, CD180, ESRRA, CDK2, ADRB1, MIA2, CREG1, PDGFRB, HOXA5, GNAO1, NSA2, SOS2, CIBAR1,
TPD52L2, PANX3, ALKBH3, ARB2A, DPP9, CHAF1B, PEMT, AATF, TAGLN, FBXW8, TMPO, SAMHD1, ISG15, CD274, FABP3, ADAM15, TBC1D16, CD46, NF2, KLF4, CIT, SMYD3, GSTP1, CXCL3, SLC9A3,
MIR425, RAN, CD37, MRTFA, PTEN, PRKD1, MIR200C, SORBS3, TUSC8, SRRT, CCKBR, PHB1, ERCC4, GARIN2, MIR122, TRIP6, ZIC1, PRDX4, SPDEF, DRD2, APEX1, MITF, FOXQ1, BGN, SEC23A,
PDS5A, CDH17, NUAK1, MIR633, PBX1, CYP4F2, RBBP6, MIR517A, TBXT, EDN1, RHBDD1, HOXA9, PTTG1, NCOA2, MIR16-1, NDRG1, CARM1, CD70, CD86, DLL4, HIF1A, FBN1, MAS1, HNRNPA1, FANCD2,
CEL, VPS4B, ALK, IKZF3, KHDRBS1, TBP, FERMT3, MIR1297, MIR145, FAM168A, ERCC3, ATOX1, BIRC6, MIR23A, POGLUT1, NELL1, ARMS2, PTGDS, DACH1, RUNX2, JUND, CLDN7, CPD, EBF3, MIR191,
NHERF2, SKI, CSNK1A1, CDK5, CKS1BP7, FZD6, CXCR2, CYP2C9, HRH1, CD80, G0S2, GPER1, ALDH1A3, TMPRSS11A, MIR152, H19, KLK1, MSTN, ACAN, YBX3, DMBT1, MIR99A, MIRLET7E, NTS, USO1,
AXIN1, CHRNA7, RXRB, SMAD4, PRKCI, MIR375, CUL4B, CHN2, SLC35B2, CDX1, BAD, CDCA7, MAP3K14, RPS14, CRH, F3, FOXJ3, ALKBH2, ATOH1, KLRK1, SLAMF6, LCP1, IL31RA, PAK4, NR2E3,
PRNCR1, POLR2A, NFKB2, BIRC2, SOX2-OT, OSM, CX3CR1, ADAMTS2, ERN1, NR1I2, MIR181B2, TOX3, SPRY4, CDK4, CLTRN, ACLY, SMC1A, BUB1B, SLC9A1, S1PR1, ST3GAL5, MIR24-1, HTR1B, NFIB, ERRFI1,
TLE1, ELF2, RPAIN, SLC36A4, RNF128, ADAM10, ITGB5, CSF2RB, CYP19A1, TSPAN4, TRPV3, A2M, CASK, EWSR1, PAX3, MMP13, IFNB1, NEDD8, TLN1
